Gene set: Drug habituation
Species: Homo sapiens
Database: Enrichr library DisGeNET
Set type: genes associated with a disease
Resource: https://www.disgenet.org

Genes (137):
ABCC4, ABLIM1, ACE, ADARB2, AFF3, AGBL4, AKAP7, ANO4, APPL2, ATP1A2, ATP1B1, AVP, BCAR3, BPIFA2, C19orf18, C5orf63, CADPS2, CCDC91, CD274, CDCP1, CDH13, CEP89, CERS6, CFTR, CHCHD3,
CHD1L, CHRM2, CHRNA3, CHRNA5, CNR1, COLEC12, CORT, CSMD1, CSMD3, CSRNP3, CSRP3, CTNNA3, CXCL14, CYP2D6, DDX1, DNAH8, DOCK1, DRD2, DSCAM, EHHADH, EIPR1, ETV6, FAAH, FAM184A, FAM184B,
FARP1, FHIT, FHOD3, FKBP15, FRMD4A, GBA3, GNB1L, GRIA1, GRIA4, GRIK2, GRIN2A, GRM5, GRM7, HIF1A, HSD11B2, HSPA12A, HTR2A, HYCC1, IL1B, IL6, INSR, KLF12, LDLRAD3, LIMCH1, LRMDA,
MACROD2, MGLL, MKNK1, MPC1, MPP7, MSRA, MTHFR, MYO5C, MYO6, NFKB1, NME7, NPY, NR3C1, NRCAM, NRXN3, OPRD1, OPRM1, OR51E1, PACS1, PARVA, PATJ, PBX1, PCDH15, PDE1C, PIWIL1,
PLA2R1, PMAIP1, POGZ, POLR1D, POMC, PRKCE, PRKCH, PRPF4, QSOX1, RAD51B, RHBDD3, RTL6, SAMD4A, SEMA6D, SLC10A2, SLC22A3, SLC2A13, SLC45A2, SLC6A4, SLK, SPMIP5, SYNE1, TCF4, TENM2, THSD4,
THY1, TIAM2, TMPRSS7, TTC21B, WDR11, XKR4, XPO6, XYLT1, ZNF366, ZNF385D, ZNF606, ZNF804A
